Relations of Homo sapiens SLC18A3 in curated interaction databases, through Pathway Commons

SLC18A3 interacts with CCDC167 (IntAct/BioGRID) [PMID 32296183]; DNAJC5 (IntAct/BioGRID) [PMID 29997244]; MFF (IntAct/BioGRID) [PMID 32296183]; PEDS1 (BioGRID) [PMID 32296183]; PEDS1-UBE2V1 (BioGRID) [PMID 32296183]; SEC14L1 (BioGRID) [PMID 17092608]; UBE2V1 (BioGRID) [PMID 32296183].